# lipid particle

Organism: Homo sapiens
Source: Harmonizome dataset GO Cellular Component Annotations 2015
Set type: cellular component

An intracellular non-membrane-bounded organelle comprising a matrix of coalesced lipids surrounded by a phospholipid monolayer. May include associated proteins. (Gene Ontology, GO_0005811)

Genes (55):
- LIPE (lipase E, hormone sensitive type)
- IRAK1 (interleukin 1 receptor associated kinase 1)
- VCP (valosin containing protein)
- LSS (lanosterol synthase)
- RAP1B (RAP1B, member of RAS oncogene family)
- LPCAT1 (lysophosphatidylcholine acyltransferase 1)
- CIDEB (cell death inducing DFFA like effector b)
- TRAP1 (TNF receptor associated protein 1)
- CKAP4 (cytoskeleton associated protein 4)
- HSD17B13 (hydroxysteroid 17-beta dehydrogenase 13)
- AIFM2 (AIF family member 2, ferroptosis suppressor)
- REPIN1 (replication initiator 1)
- BCAP31 (B cell receptor associated protein 31)
- SPART (spartin)
- PLIN2 (perilipin 2)
- LMLN (leishmanolysin like peptidase)
- HSD17B11 (hydroxysteroid 17-beta dehydrogenase 11)
- DGAT2 (diacylglycerol O-acyltransferase 2)
- DFFA (DNA fragmentation factor subunit alpha)
- FAF2 (Fas associated factor family member 2)
- ACSL4 (acyl-CoA synthetase long chain family member 4)
- ATG2A (autophagy related 2A)
- G0S2 (G0/G1 switch 2)
- TMT1A (thiol methyltransferase 1A)
- ANXA2 (annexin A2)
- PNPLA2 (patatin like domain 2, triacylglycerol lipase)
- CYB5R3 (cytochrome b5 reductase 3)
- PLIN1 (perilipin 1)
- SCCPDH (saccharopine dehydrogenase (putative))
- PLIN5 (perilipin 5)
- ALOX15 (arachidonate 15-lipoxygenase)
- GIMAP7 (GTPase, IMAP family member 7)
- ATG2B (autophagy related 2B)
- STARD13 (StAR related lipid transfer domain containing 13)
- GAPDH (glyceraldehyde-3-phosphate dehydrogenase)
- CIDEA (cell death inducing DFFA like effector a)
- RSAD2 (radical S-adenosyl methionine domain containing 2)
- FABP4 (fatty acid binding protein 4)
- HILPDA (hypoxia inducible lipid droplet associated)
- PRPF19 (pre-mRNA processing factor 19)
- ABHD5 (abhydrolase domain containing 5, lysophosphatidic acid acyltransferase)
- LPCAT2 (lysophosphatidylcholine acyltransferase 2)
- CAV1 (caveolin 1)
- CIDEC (cell death inducing DFFA like effector c)
- TRAF6 (TNF receptor associated factor 6)
- GIMAP2 (GTPase, IMAP family member 2)
- ACSL3 (acyl-CoA synthetase long chain family member 3)
- SIGMAR1 (sigma receptor chaperone 1)
- NSDHL (NAD(P) dependent 3-beta-hydroxysteroid dehydrogenase NSDHL)
- RAB5C (RAB5C, member RAS oncogene family)
- EHD1 (EH domain containing 1)
- PLIN3 (perilipin 3)
- KATNA1 (katanin catalytic subunit A1)
- PITPNM1 (phosphatidylinositol transfer protein membrane associated 1)
- PLIN4 (perilipin 4)

Link: http://amigo.geneontology.org/amigo/term/GO:0005811
